Transcription factor: TCF3 (transcription factor 3)
Species: Homo sapiens
Database: ChEA3 tissue library, heart
Content: genes co-expressed with the factor in samples of this tissue

Co-expressed genes (300):
PAFAH1B3, LMNB2, LIG1, ZNF48, NELFA, EFNA4, TRIM28, CHTF18, RNASEH2A, FSCN1, MCM7, TEDC2, SMARCA4, SSRP1, CDCA4, CDCA8, PSRC1, GPC2, RNF44, SAE1, UBE2C, PKMYT1, SMARCB1, NUP62, PHF13,
LPAR2, MYBL2, SNRPA, HMGB3, CDCA5, FBL, CDC20, KIFC1, SNRPB, NRM, CPSF1, KPNA2, NLE1, HAPLN4, SACK1H, H2AX, NIPSNAP1, SV2A, POC1A, LLGL2, IGF2BP2, LRRC61, EHMT2, VANGL2, TGIF2,
ARHGAP39, KDM2B, GYG2, FGD1, FOXM1, ZNF581, NECTIN2, RPL18, CCAR2, ZNF74, EFNA2, TIMELESS, TMEM9, RCOR2, CNIH2, KHSRP, INCENP, CERS1, MCM2, SF3B2, CAD, SLC5A6, NME4, TK1, DBN1,
GEMIN4, SMARCD1, PFAS, POLDIP3, PTBP1, LMNB1, RUVBL1, LLGL1, PCGF2, KIF2C, DPF1, JPT2, PRXL2B, RAD54L, NONO, ITM2C, CPSF4, RPS2, PIAS4, PLK1, ZWINT, RCC2, B4GALNT4, MEX3A, IGLON5,
SF3A2, CCNE1, RCE1, RBM15B, CCNB1, PAICS, KHDRBS1, CDC42BPG, TUBB, SOX12, WDR5, PBX4, PAK4, TMEFF1, SYNGAP1, CLDN6, SMO, BLMH, SSC4D, SULT4A1, PATZ1, GMNN, SRC, RMI2, LSM4,
NUDT10, MEX3D, PIMREG, NUP210, EDC3, ARHGEF16, RPS6KA1, SBK1, RPL10A, DDX11, TTLL4, SLC25A22, FBXO46, BCL2L12, CCDC120, ALYREF, MAGED4B, MCM6, RPS5, SACK1D, EIF4EBP1, ESPL1, DHX34, SLC25A6, KCTD15,
GTSE1, TYMS, CNPY3, PASK, CELSR3, RNPS1, ELOVL6, HNRNPUL1, TRAF7, CCNB2, NACC1, CAMSAP3, SPAG5, MACROH2A2, DCAF15, RASSF7, RPL8, UBE2S, SLC25A13, RPL12, E2F1, BOD1, APEX1, HIC2, WDR18,
SEPTIN9, ZBTB12, LYPLA2, NOLC1, ERCC2, NINL, MARCKSL1, LIMD2, PLPPR3, C16orf96, MAP1S, CCDC137, MDK, KDM1A, CDK4, VSIG10L, RAB38, TRIP13, NT5DC2, CCT2, LSR, NAT14, MYCN, PTMS, LSM2,
CNOT3, LAS1L, RPL29, ALDH16A1, BRSK1, STRN4, RAVER1, GTPBP3, NYAP1, CDC25A, UNG, ERF, XKR8, PIF1, NUDT11, AKR1A1, SPATC1L, PFN1, POLA2, RTKN, GALE, PPP4C, CHEK2, INAVA, RRP1B,
DKKL1, CRMP1, UBA1, PRMT6, CHERP, ZNF496, NPM3, ZMYND19, CDH3, FGFR3, CFDP1, KCNQ2, SSBP3, KIF21B, DHRS13, CENPM, HDGF, PHF21B, FBXL19, APBA2, FBXL12, SAPCD2, RABL6, GINS2, NLGN3,
GEMIN7, RPL18A, HDAC2, CYTH2, GPR143, COL26A1, THOC6, ZMYM3, C1orf35, DOT1L, PABPN1, EIF4H, PCNA, HSD17B14, CRABP2, FANCA, CSTF2, PRELID1, KMT5C, RTN4R, HMGN1, CNTROB, NT5C3B, PTOV1, DTYMK,
FBXO17, CENPH, CDC25C, SLC2A1, MKS1, TRAF2, REEP4, SPOUT1, ATXN7L3, HNRNPC, KIRREL2, DNMT3A, GSTP1, CA11, TRAIP, ACD, TOMM34, EFTUD2, IMPDH2, VAV2, MTA3, JPH3, MDFI, NCAPH, RPS18
